Compound: BELINOSTAT
Species: Homo sapiens
Database: Probes & Drugs

Targets (19):
- ASPH (aspartate beta-hydroxylase): biochemical pActivity 5.22
- BRD4 (bromodomain containing 4): biochemical pActivity 7.57
- ESR1 (estrogen receptor 1): biochemical pActivity 4.55
- HDAC1 (histone deacetylase 1): inhibitor; biochemical pActivity 8.23; cellular pActivity 7.75
- HDAC10 (histone deacetylase 10): biochemical pActivity 7.23
- HDAC11 (histone deacetylase 11): inhibitor; biochemical pActivity 7.54; cellular pActivity 7.58; drug target
- HDAC2 (histone deacetylase 2): inhibitor; biochemical pActivity 7.54; cellular pActivity 7.58; drug target
- HDAC3 (histone deacetylase 3): inhibitor; biochemical pActivity 7.54; cellular pActivity 7.58; drug target
- HDAC4 (histone deacetylase 4): inhibitor; biochemical pActivity 6.68
- HDAC5 (histone deacetylase 5): inhibitor; biochemical pActivity 6.76
- HDAC6 (histone deacetylase 6): inhibitor; biochemical pActivity 7.94; cellular pActivity 7.82
- HDAC7 (histone deacetylase 7): inhibitor; biochemical pActivity 7.14
- HDAC8 (histone deacetylase 8): inhibitor; biochemical pActivity 7.14
- HDAC9 (histone deacetylase 9): inhibitor; biochemical pActivity 6.74
- HTR6 (5-hydroxytryptamine receptor 6): biochemical pActivity 5.61
- PDE4A (phosphodiesterase 4A): biochemical pActivity 4.62
- PDE4D (phosphodiesterase 4D): biochemical pActivity 5.15
- PIK3CA (phosphatidylinositol-4,5-bisphosphate 3-kinase catalytic subunit alpha): biochemical pActivity 8.54
- PTGS1 (prostaglandin-endoperoxide synthase 1): biochemical pActivity 5.2
